Enteric_nervous_system
Homo sapiens, Enrichr library Jensen TISSUES

Set type: genes or proteins expressed in a tissue or cell type
Resource: http://tissues.jensenlab.org/

Genes (10):
- CALB1 (calbindin 1)
- CALB2 (calbindin 2)
- ELAVL3 (ELAV like RNA binding protein 3)
- FAM162B (family with sequence similarity 162 member B)
- HECW2 (HECT, C2 and WW domain containing E3 ubiquitin protein ligase 2)
- KIT (KIT proto-oncogene, receptor tyrosine kinase)
- PRNP (prion protein (Kanno blood group))
- PSPN (persephin)
- RASGEF1A (RasGEF domain family member 1A)
- SOX10 (SRY-box transcription factor 10)
